# Brain_Wang06_79genes

Organism: Homo sapiens
Source: GeneSigDB
Tissue: Brain
Study organism: Human
Platform: affy_HG-U95Av2
Source paper: PMID 16778177, Table31

Table 3. Genes mapping to distal 1p with significantly lower expression in both test and validation data sets

Genes (47):
- ECE1 (endothelin converting enzyme 1)
- CTNNBIP1 (catenin beta interacting protein 1)
- CLCN6 (Cl-/H+ antiporter 6)
- LAPTM5 (lysosomal protein transmembrane 5)
- CAPZB (capping actin protein of muscle Z-line subunit beta)
- FUCA1 (alpha-L-fucosidase 1)
- CAMTA1 (calmodulin binding transcription activator 1)
- SCNN1D (sodium channel epithelial 1 subunit delta)
- ICMT (isoprenylcysteine carboxyl methyltransferase)
- RER1 (retention in endoplasmic reticulum sorting receptor 1)
- RERE (arginine-glutamic acid dipeptide repeats)
- SLC35E2A (solute carrier family 35 member E2A (pseudogene))
- PTP4A2 (protein tyrosine phosphatase 4A2)
- PIK3CD (phosphatidylinositol-4,5-bisphosphate 3-kinase catalytic subunit delta)
- LYPLA2 (lysophospholipase 2)
- CHD5 (chromodomain helicase DNA binding protein 5)
- CLIC4 (CLIC family member 4)
- CASP9 (caspase 9)
- GJB5 (gap junction protein beta 5)
- PRDM2 (PR/SET domain 2)
- ELOA (elongin A)
- PUM1 (pumilio RNA binding family member 1)
- ADGRB2 (adhesion G protein-coupled receptor B2)
- TNFRSF1B (TNF receptor superfamily member 1B)
- STX12 (syntaxin 12)
- RUNX3 (RUNX family transcription factor 3)
- CORT (cortistatin)
- MFN2 (mitofusin 2)
- VAMP3 (vesicle associated membrane protein 3)
- SRRM1 (serine and arginine repetitive matrix 1)
- TAF12 (TATA-box binding protein associated factor 12)
- UBE4B (ubiquitination factor E4B)
- CLSTN1 (calsyntenin 1)
- LCK (LCK proto-oncogene, Src family tyrosine kinase)
- HMGN2 (high mobility group nucleosomal binding domain 2)
- TNFRSF25 (TNF receptor superfamily member 25)
- GNB1 (G protein subunit beta 1)
- STMN1 (stathmin 1)
- HMGCL (3-hydroxy-3-methylglutaryl-CoA lyase)
- CDC42 (cell division cycle 42)
- HTR6 (5-hydroxytryptamine receptor 6)
- EIF4G3 (eukaryotic translation initiation factor 4 gamma 3)
- SDC3 (syndecan 3)
- ARHGEF16 (Rho guanine nucleotide exchange factor 16)
- AKR7A2 (aldo-keto reductase family 7 member A2)
- NUDC (nuclear distribution C, dynein complex regulator)
- DNAJC8 (DnaJ heat shock protein family (Hsp40) member C8)
